Organism: Xenopus laevis
Source: Alliance of Genome Resources disease annotations
Evidence codes: IEA electronic annotation

Associated genes (2):
- serpina1.S (serpin peptidase inhibitor, clade A (alpha-1 antiproteinase, antitrypsin), member 1 S homeolog): implicated via orthology, IEA based on SERPINA1 (Hsa)
- serpina1.L (serpin peptidase inhibitor, clade A (alpha-1 antiproteinase, antitrypsin), member 1 L homeolog): implicated via orthology, IEA based on SERPINA1 (Hsa)

Disease: alpha 1-antitrypsin deficiency
A plasma protein metabolism disease that has material basis in defective production of the protease inhibitor alpha 1-antitrypsin (A1AT), leading to decreased A1AT activity in the blood and lungs, and deposition of excessive abnormal A1AT protein in liver cells.
Identifier: DOID:13372
Synonyms: A1ATD; AAT deficiency; alpha 1-antitrypsin deficiencies; alpha-1-antitrypsin deficiency, autosomal recessive; alpha-1 protease inhibitor deficiency; Alpha-1 Related Emphysema
Parent terms: is a plasma protein metabolism disease; is a liver disease; is a lung disease; is a Subcutaneous Emphysema
